Organism: Mus musculus
Source: miEAA, GO Annotations indirect mature

microRNAs (15):
mmu-miR-129-5p, mmu-miR-139-5p, mmu-miR-150-5p, mmu-miR-1971, mmu-miR-1981-5p, mmu-miR-218-5p, mmu-miR-27a-3p, mmu-miR-27b-3p, mmu-miR-3061-3p, mmu-miR-3110-5p, mmu-miR-3470b, mmu-miR-3471, mmu-miR-5125, mmu-miR-5127, mmu-miR-673-5p

microRNA set: RNA polymerase II promoter clearance (GO:0001111)
